Organism: Candida parapsilosis CDC317
Source: Gene Ontology annotations
Aspect: biological process
Evidence codes: IEA electronic annotation

Genes annotated directly (1):
- ESA1 (NuA4 histone acetyltransferase complex catalytic subunit): acts upstream of or within, IEA

GO term: positive regulation of heterochromatin formation
Any process that activates or increases the frequency, rate or extent of heterochromatin formation.
Identifier: GO:0031453
Synonyms: positive regulation of heterochromatin assembly; up regulation of heterochromatin formation; up-regulation of heterochromatin formation; upregulation of heterochromatin formation
Parent terms: is a regulation of heterochromatin formation; is a positive regulation of cellular component biogenesis; is a positive regulation of heterochromatin organization
Regulates: positively regulates heterochromatin formation
